# stress-induced premature senescence

Organism: Xenopus laevis
Source: Gene Ontology annotations
Aspect: biological process
Evidence codes: IEA electronic annotation

A cellular senescence process associated with the dismantling of a cell as a response to environmental factors such as hydrogen peroxide or X-rays.

Genes annotated directly (2):
- mapkapk5.S (mitogen-activated protein kinase-activated protein kinase 5 S homeolog): acts upstream of or within, IEA
- mapkapk5.L (mitogen-activated protein kinase-activated protein kinase 5 L homeolog): acts upstream of or within, IEA

Identifier: GO:0090400
Synonyms: SIPS
Parent terms: is a cellular senescence
